Gene list: TG(22:2(13Z,16Z)/15:0/22:2(13Z,16Z))
Species: Homo sapiens
Database: Harmonizome dataset HMDB Metabolites of Enzymes
Link: http://www.hmdb.ca/metabolites/HMDB54351
Set type: metabolite
Association: protein-metabolite associations by manual literature curation
Measurement: association by literature curation

Genes (34):
APOA1, APOA4, APOA5, APOB, APOC3, APOE, CD36, CEL, CES1, CETP, CPT1A, CPT1B, CPT2, DGAT1, DGAT2, LIPA, LIPC, LIPE, LIPF, LIPG, LPL, MGLL, MOGAT1, MOGAT2, MOGAT3,
MTTP, P4HB, PLB1, PNLIP, PNLIPRP1, PNLIPRP2, PNPLA3, PNPLA4, SLC27A1
